Multiple Adenomatous Polyps
Homo sapiens, Harmonizome dataset DisGeNET Gene-Disease Associations

Link: https://www.disgenet.org/browser/0/1/0/C0334294
Set type: disease
Association: gene-disease associations curated from genetic association studies
Measurement: genetic association by data aggregation from genome-wide association and other genetic association studies

Genes (40):
- KIT (KIT proto-oncogene, receptor tyrosine kinase)
- AXIN2 (axin 2)
- APC (APC regulator of Wnt signaling pathway)
- POLE (DNA polymerase epsilon, catalytic subunit)
- EGF (epidermal growth factor)
- CYP1B1 (cytochrome P450 family 1 subfamily B member 1)
- TP53 (tumor protein p53)
- PDE11A (phosphodiesterase 11A)
- PTEN (phosphatase and tensin homolog)
- ACTB (actin beta)
- HNF1A (HNF1 homeobox A)
- ABO (ABO, alpha 1-3-N-acetylgalactosaminyltransferase and alpha 1-3-galactosyltransferase)
- POLD1 (DNA polymerase delta 1, catalytic subunit)
- MEN1 (menin 1)
- HDAC2 (histone deacetylase 2)
- VEGFA (vascular endothelial growth factor A)
- ATOH1 (atonal bHLH transcription factor 1)
- ACR (acrosin)
- HRAS (HRas proto-oncogene, GTPase)
- UGT1A3 (UDP glucuronosyltransferase family 1 member A3)
- NRAS (NRAS proto-oncogene, GTPase)
- DKK2 (dickkopf Wnt signaling pathway inhibitor 2)
- KRAS (KRas proto-oncogene, GTPase)
- RASSF7 (Ras association domain family member 7)
- TP73 (tumor protein p73)
- APCDD1 (APC down-regulated 1)
- RASSF1 (Ras association domain family member 1)
- MLH1 (mutL homolog 1)
- MTHFR (methylenetetrahydrofolate reductase)
- FH (fumarate hydratase)
- PIK3CA (phosphatidylinositol-4,5-bisphosphate 3-kinase catalytic subunit alpha)
- FHIT (fragile histidine triad diadenosine triphosphatase)
- CTNNB1 (catenin beta 1)
- PTGS2 (prostaglandin-endoperoxide synthase 2)
- APC2 (APC regulator of Wnt signaling pathway 2)
- LRP5 (LDL receptor related protein 5)
- PTGES (prostaglandin E synthase)
- TCF7 (transcription factor 7)
- MUTYH (mutY DNA glycosylase)
- CDC73 (cell division cycle 73)
